HDGF (Homo sapiens): relations recorded in MSigDB transcription factor motif sets

HDGF has its expression controlled by CEBPD; FOXA1; FOXO4; HNF4A; LEF1; MAX; MYC; MYOD1; PAX4; RUNX1; TCF3; TEAD1; VSX1.